Organism: Homo sapiens
Source: Harmonizome dataset DisGeNET Gene-Disease Associations
Set type: disease
Association: gene-disease associations curated from genetic association studies
Measurement: genetic association by data aggregation from genome-wide association and other genetic association studies

Genes (69):
- AKT1 (AKT serine/threonine kinase 1)
- B9D1 (B9 domain containing 1)
- BANK1 (B cell scaffold protein with ankyrin repeats 1)
- BOC (BOC cell adhesion associated, oncogene regulated)
- C2CD3 (C2 domain containing 3 centriole elongation regulator)
- CC2D2A (coiled-coil and C2 domain containing 2A)
- CD34 (CD34 molecule)
- CD3E (CD3 epsilon subunit of T-cell receptor complex)
- CDKN2A (cyclin dependent kinase inhibitor 2A)
- CDON (cell adhesion associated, oncogene regulated)
- CTNNA1 (catenin alpha 1)
- DISP1 (dispatched RND transporter family member 1)
- DMD (dystrophin)
- DPP4 (dipeptidyl peptidase 4)
- DYRK2 (dual specificity tyrosine phosphorylation regulated kinase 2)
- E2F1 (E2F transcription factor 1)
- ELP4 (elongator acetyltransferase complex subunit 4)
- FOXF1 (forkhead box F1)
- GLI1 (GLI family zinc finger 1)
- GLI2 (GLI family zinc finger 2)
- GLI3 (GLI family zinc finger 3)
- GLIS2 (GLIS family zinc finger 2)
- HHAT (hedgehog acyltransferase)
- HHIP (hedgehog interacting protein)
- HIPK1 (homeodomain interacting protein kinase 1)
- HIPK2 (homeodomain interacting protein kinase 2)
- IFT172 (intraflagellar transport 172)
- IFT52 (intraflagellar transport 52)
- IFT88 (intraflagellar transport 88)
- IHH (Indian hedgehog signaling molecule)
- KIF3A (kinesin family member 3A)
- KIT (KIT proto-oncogene, receptor tyrosine kinase)
- MEN1 (menin 1)
- MTOR (mechanistic target of rapamycin kinase)
- NDST1 (N-deacetylase and N-sulfotransferase 1)
- NME7 (NME/NM23 family member 7)
- NPC1 (NPC intracellular cholesterol transporter 1)
- PAX3 (paired box 3)
- PDGFRA (platelet derived growth factor receptor alpha)
- PIK3CA (phosphatidylinositol-4,5-bisphosphate 3-kinase catalytic subunit alpha)
- PIK3CB (phosphatidylinositol-4,5-bisphosphate 3-kinase catalytic subunit beta)
- PIK3CD (phosphatidylinositol-4,5-bisphosphate 3-kinase catalytic subunit delta)
- PIK3CG (phosphatidylinositol-4,5-bisphosphate 3-kinase catalytic subunit gamma)
- PTCH1 (patched 1)
- PTCH2 (patched 2)
- RAB23 (RAB23, member RAS oncogene family)
- RASSF1 (Ras association domain family member 1)
- RB1 (RB transcriptional corepressor 1)
- REC8 (REC8 meiotic cohesin complex component)
- RPL24 (ribosomal protein L24)
- SALL3 (spalt like transcription factor 3)
- SDHA (succinate dehydrogenase complex flavoprotein subunit A)
- SDHB (succinate dehydrogenase complex iron sulfur subunit B)
- SDHC (succinate dehydrogenase complex subunit C)
- SLC12A3 (solute carrier family 12 member 3)
- SLC2A4 (solute carrier family 2 member 4)
- SMO (smoothened, frizzled class receptor)
- SNAI1 (snail family transcriptional repressor 1)
- STK36 (serine/threonine kinase 36)
- SUFU (SUFU negative regulator of hedgehog signaling)
- TESC (tescalcin)
- TGFBR2 (transforming growth factor beta receptor 2)
- TMEM17 (transmembrane protein 17)
- TMEM231 (transmembrane protein 231)
- TP53 (tumor protein p53)
- TPX2 (TPX2 microtubule nucleation factor)
- TSC1 (TSC complex subunit 1)
- TULP3 (TUB like protein 3)
- ZBTB11 (zinc finger and BTB domain containing 11)

Gene list: Gastrointestinal Stromal Sarcoma
Link: https://www.disgenet.org/browser/0/1/0/C3179349
